# monocyte differentiation

Organism: Homo sapiens
Source: Gene Ontology annotations
Aspect: biological process
Evidence codes: IBA biological aspect of ancestor; IDA direct assay; IEP expression pattern; IMP mutant phenotype; NAS non-traceable author statement; TAS traceable author statement

The process in which a relatively unspecialized myeloid precursor cell acquires the specialized features of a monocyte.

Genes annotated directly (18):
- PPARG (peroxisome proliferator activated receptor gamma): involved in, IDA PMID:9568716
- IL1R2 (interleukin 1 receptor type 2): involved in, NAS PMID:23847621
- IL1B (interleukin 1 beta): involved in, NAS PMID:23847621
- IL1RAP (interleukin 1 receptor accessory protein): involved in, NAS PMID:23847621
- MT1G (metallothionein 1G): involved in, NAS PMID:8119276
- PDE1B (phosphodiesterase 1B): involved in, IEP PMID:14687666
- IL34 (interleukin 34): involved in, NAS PMID:30066957
- THOC5 (THO complex subunit 5): involved in, IDA PMID:19015024
- IL1A (interleukin 1 alpha): involved in, NAS PMID:23847621
- CSF1R (colony stimulating factor 1 receptor): involved in, TAS PMID:19132917; NAS PMID:30066957
- IL31RA (interleukin 31 receptor A): involved in, IEP PMID:11877449
- PDE2A (phosphodiesterase 2A): involved in, IEP PMID:14687666
- IFI16 (interferon gamma inducible protein 16): involved in, IDA PMID:9766636
- MYH9 (myosin heavy chain 9): involved in, IEP PMID:1912569
- PIR (pirin): acts upstream of or within, IMP PMID:20010624 | involved in, IBA
- RXRA (retinoid X receptor alpha): involved in, IDA PMID:9568716
- BMP4 (bone morphogenetic protein 4): involved in, IDA PMID:21149635
- VEGFA (vascular endothelial growth factor A): involved in, IDA PMID:21149635

Complexes and other annotated entities (3):
- Interleukin-1 alpha decoy receptor-ligand type 2 complex: involved in, NAS PMID:23847621
- Interleukin-1 beta ligand-decoy receptor type 2 complex: involved in, NAS PMID:23847621
- IL34-CSF1R complex: involved in, NAS PMID:30066957

Identifier: GO:0030224
Synonyms: monocyte cell differentiation
Parent terms: is a myeloid leukocyte differentiation; is a mononuclear cell differentiation
